GO0030229 very low density lipoprotein particle receptor activity
Mus musculus, miEAA, miRWalk GO mature

microRNAs (7):
mmu-miR-301b-3p mmu-miR-223-3p mmu-miR-149-5p mmu-miR-181a-5p mmu-miR-297a-5p mmu-miR-30e-5p mmu-miR-19b-3p
